Organism: Drosophila melanogaster
Source: Gene Ontology annotations
Aspect: molecular function
Evidence codes: IBA biological aspect of ancestor; IGI genetic interaction

Genes annotated directly (2):
- Tomosyn (tomosyn): enables, IBA
- l(2)gl (lethal (2) giant larvae): enables, IGI with zip PMID:11117747; IBA

Further genes annotated to more specific terms (2):
mib2 Patj

GO term: myosin II binding
Binding to a class II myosin, any member of the class of 'conventional' double-headed myosins that includes muscle myosin.
Identifier: GO:0045159
Parent terms: is a myosin binding
Child terms with annotated genes: myosin II light chain binding (2); myosin II heavy chain binding (1)
